microRNA set: retinoic acid receptor signaling pathway (GO:0048384)
Species: Rattus norvegicus
Database: miEAA, GO Annotations indirect mature

microRNAs (4):
rno-miR-27a-3p rno-miR-27a-5p rno-miR-27b-3p rno-miR-378a-3p
